Gene set: increased iga level
Species: Mus musculus (genes given as human orthologs)
Database: Harmonizome dataset MPO Gene-Phenotype Associations
Description: An abnormally increased level of immunoglobulin A in blood. (Human Phenotype Ontology, HP_0003261)
Link: http://www.informatics.jax.org/searches/Phat.cgi?id=MP:0002495
Set type: phenotype
Association: gene-phenotype associations from phenotyping studies of knockout mice
Measurement: association by various assays depending on phenotype

Genes (55):
NFKBIA, MAN2A1, JCHAIN, HMGN5, OTUD7B, CH25H, TBK1, BIRC3, PTPRC, EFS, WAS, GPR132, REG3G, INCA1, IGHD, TIMD4, FCGR2B, TANK, TNFRSF9, PRKCD, TNIP1, PIGR, NLRP6, CYLD, NIPAL3,
ASH1L, ZC3H12A, IL4, MYD88, JAK1, IGHM, GNAI2, CD81, PDCD1, IL6ST, PIK3C2A, IL2, REL, FASLG, ITGB2, BCL2L11, NFATC1, FAS, LYN, IL13RA2, PYCARD, SPTA1, STAT6, MIR150, RGS13,
IL13RA1, BBX, IL2RA, PTPN6, NPY1R
